Organism: Homo sapiens
Source: ChEA3, ARCHS4 co-expression library
Content: the 300 genes whose expression follows the factor's most closely across public RNA-seq samples

Co-expressed genes (300):
PHOX2A TLX2 RGS5 SLC6A2 PRRT4 DBH PHOX2B CHRNA3 MYCN KIF26A SHD INSM2 DOK4 MARCHF11 UNC5B EML5 RET UNC5C TWIST1 RTL1 DQX1 FAM222A GATA2 MAB21L2 SLIT3
DDX1 GFRA2 CEP44 ALK STRA6 KIF26B SLC10A4 TBX3 PCOLCE CHRNB2 PRPH INSRR KLHL13 ZNF704 HAND1 ADAMTS9 SORCS1 TBX20 CYB561 ADRA2C NBAS CACNG4 CYGB MXRA7 PRSS12
GRK3 HMX1 RIMS4 EMILIN1 ANTXR1 CDH24 RGS4 DCAF7 MAB21L1 FSCN1 ICA1 FAM163A PRCD FEV KIF21A CBX2 TUB FAM167A RCOR2 CRACD ADAM22 TMPRSS15 GPRIN1 DCHS1 KCNH2
HOXD9 NT5DC2 GAL POPDC2 ADGRL2 RNF150 CBX1 ARVCF NSG2 MYL7 STAC MYBPC3 SLC18A1 PLEKHA6 TOMM20 DDC DDR2 FHOD3 MYH6 ADAMTS19 BEGAIN ZNF664 ANKRD13B HSPB7 SAMD11
TMEM229A CNTFR GATA4 E2F1 SCN5A RTL5 RBFOX2 ALYREF MEIS2 TMOD1 SYNPO2 TNNT2 TMEM108 IGFBPL1 EEF1A2 NKX2-5 SCARF2 PLN ARHGEF25 CPXM1 CACNA2D2 ADGRA2 MAZ ELAVL4 TENM4
PTK7 TSPAN9 PODXL2 FERMT2 ISLR SMAD6 MYL4 LAMB1 UBE2S VGF ISL1 H1-10 SHOX2 PHF21B DBN1 MYO1B PANK3 ZNF853 GPSM1 MTA1 GTF2I SARM1 RBMS3 UBQLN4 NID1
MYOCD SMARCA4 AMOTL1 RIMBP2 CCT3 XKR7 CELF3 ISOC1 PRIMA1 CHD4 PLXNA4 POPDC1 DVL3 NEBL FKBP10 RIMS3 OBSL1 CHRM2 PLCG1 YBX1 SAMD1 INTS1 RBM20 ADAMTS7 ARHGDIA
PDAP1 PTMS PRCC KDM1A TTC8 LRATD1 PPIA IGSF3 KIAA1549 MDK GLCCI1 RPL37A RALGDS FOXR2 FBXO8 ZNF358 PIRT WIZ FOXK2 TBC1D16 TEAD1 ERGIC3 HOXD8 ILF3 MYOZ2
MYL3 GJA3 MTCL3 TCAF1 HDGF ZNF629 ZNF512 KANK2 LRP3 MYL9 DHX40 GOLGA2P7 SMG5 CCND1 MLLT1 TBKBP1 SHC1 PIK3R2 NTRK1 CBX8 PLXNA1 KPNB1 PROK1 SMYD1 L1CAM
MEX3A PLPPR5 LAMA2 NFE2L1 TLCD3B ABL1 STMN3 TNNI3 USP5 IGSF9B APH1A GCN1 TMEM132A CBX3 GTF3C1 CCAR2 CNN1 LGR5 TECRL SOX12 FOXM1 FSD1 EMC10 SYT9 IQGAP3
MACROH2A2 ANP32A PYCR1 SPEG PPP1R12B SLC8A3 ADCY6 HOXC4 MMP15 HCN4 SLC27A6 SMAD9 RBP1 EXOC7 HNRNPU DOC2B SLC4A2 COL3A1 EBF4 RAD23B OGDHL UNC45B BAZ1B GTF2IP4 TRIO
PCBP2 MANEAL SSRP1 MCRIP1 GNAS POLR3D MGAT5 DDX42 MCC B4GALNT4 TIMP2 TH FAM168B TCF3 UBE2O PDGFRB KCTD15 RYR2 CERK LRRC10 EIF3C PRRC2B ATP2A2 MARVELD1 B4GALNT3

Transcription factor: HAND2 (heart and neural crest derivatives expressed 2)
